Organism: Homo sapiens
Source: ChEA3 tissue library, adipose
Content: genes co-expressed with the factor in samples of this tissue

Co-expressed genes (300):
EFCAB5, GGNBP1, LHFPL5, ADAM32, SERPINA10, DDHD1, TIGD1, TECRL, TRAPPC3L, SMG1, RP11-749H20.3, CFAP69, FBXO15, FCRL5, KIAA0825, PGBD2, USP34, SPATA6L, CCDC169, TSPAN19, ATAD2B, TEX35, IQCF3, CFL1P1, ASB4,
BLTP1, RP11-484L7.2, ZNF292, MACF1, CHRM5, RP11-646I6.3, VPS13C, TAS2R30, FMO5, LPP, RP11-157K17.5, NF1, VPS13D, MED13, FBXL2, CHD9, CPLANE1, BIRC6, CHP2, USP9X, TPH2, CSMD3, UBR5, KCNV1, ACSM2A,
RP11-454F8.2, FYB2, AK3P5, LYST, RIF1, KDM5A, UBR4, EPPIN, PRDM5, CYP46A1, BRWD1, TAS2R18P, RP11-536C10.3, MGAT4EP, KMT2C, RELL1, B4GALNT2, ZNF264, IGFL2, CCDC144A, DGKH, INSYN2A, FABP2, XRCC2, CLASP2,
CDK13, ADGB, SZT2, RP11-386I23.1, ALMS1, C4orf17, CCDC171, RP1-76C18.1, ZNF471, SHPRH, LECT2, MKLN1, YAF2, RP11-453N18.1, TRIP12, ABCA6, BRD10, BDP1, RNF213, RP11-9J18.1, ARFGEF1, ERVW-1, INO80D, FRYL, VCPIP1,
ZNF236, TUT4, PLEKHA5, HIPK3, MKRN5P, HELZ, SRMP2, BRAF, TAS2R64P, CAPS2, XRN1, DST, CEP295NL, BAZ2B, ZNF480, HERC1, ZBED6, SMG1P3, RPL12P24, HUWE1, ASH1L, PHC3, PUS7L, EFHC1, AKAP9,
SLC22A25, ZNF442, PRDM7, CEP350, TCAF2, WDFY3, AP002962.1, MED13L, BRWD3, RP11-15J10.8, HTR3B, MDM4, SCART1, AGO3, PURA, TMEM14EP, ZNF451, SULT1C5P, SHOC1, CTD-2554C21.2, ZNF800, RP11-170N16.2, BTBD18, RBMS3, RP11-397P13.6,
CSTPP1, SERBP1P6, POTEC, SNRPGP4, POFUT3, ZNF207, TERB2, ATF7IP, ZNF587B, ALPK1, MPV17L, ZNF233, MBD5, DDX50P1, CHD6, MYLK3, ZNF708, NIPBL, MCM9, AC008072.1, IGFL4, SETX, SLC5A12, TRAF6, CPLX4,
HSPD1P11, TYRO3P, ZNF429, MON2, USF3, RP11-203I2.2, PSMD10P1, JMJD1C, SMG1P5, MAK, ENPP7P12, SLC30A4, KANSL1, HECTD4, NBEAL1, RABGAP1L, UBN2, ARHGAP5, LOC100421166, NRDE2, VPS13A, GVQW1, APLF, SYNE2, KDM4C,
REDIC1, MYCBP2, CRYBG3, DDX18P5, RALGAPA1, VPS13B, UTRN, RP11-667K14.8, ZNF814, SPATA1, NFX1, KANSL1L, MAGI2, SPG11, RP11-1264N5.1, CPN2, CCDC30, NFAT5, RDH16, AL354822.1, SRD5A1, RP4-814D15.1, CCDC144BP, ARID1B, RLIMP1,
FAT4, SMAD2, TRPM7, ZBTB16, ANKRD17, AC091492.2, RGPD5, CCSER1, ZNF407, GCSAML, PRDX3P4, SEC14L5, ZBTB37, AC004076.7, SON, TOGARAM1, UVSSA, RP11-829H16.5, EFCAB6, SLFN12L, RP11-274B21.1, SNRPGP18, ELF2, RP11-393I2.2, MAML2,
ZNF782, NFIB, ZFYVE26, PCDHGB9P, DMXL1, AL365202.1, UBE2CP1, AC003989.3, CSPP1, DNAH7, ZEB2, FGD4, HTR1DP1, CTD-2568A17.1, EFCAB13, CLOCK, POTEI, MLANA, LARP4B, AKR1B15, POU5F1P5, AL596220.1, AC002543.2, CNOT4, ATG2B,
PHF3, RP11-420K10.1, RP11-631M6.3, RP4-728D4.3, DDX6, INO80C, ZSCAN30, ANKRD36B, HMGN1P10, IFNW1, ZNF621, RP11-56B16.2, RGSL1, ACSBG1, BMPR2, PRSS48, BRD7P4, MTND5P26, GLB1L3, KMT2A, BEST3, BCAS3, ZBTB10, AFF4, ZC3H12C

Transcription factor: PRDM14 (PR/SET domain 14)
